Organism: Rattus norvegicus
Source: Gene Ontology annotations
Aspect: biological process
Evidence codes: IEA electronic annotation; ISO sequence orthology

Genes annotated directly (6):
- Abca2 (ATP binding cassette subfamily A member 2): acts upstream of, ISO
- Mir106a (microRNA 106a): involved in, ISO
- Mir17 (microRNA 17): involved in, ISO
- Mir185 (microRNA 185): acts upstream of, ISO
- Mir27b (microRNA 27b): involved in, ISO
- Pcsk9 (proprotein convertase subtilisin/kexin type 9): involved in, IEA; ISO

GO term: negative regulation of receptor-mediated endocytosis involved in cholesterol transport
Any process that stops, prevents or reduces the frequency, rate or extent of receptor-mediated endocytosis involved in cholesterol transport.
Identifier: GO:1905601
Synonyms: down regulation of receptor-mediated endocytosis involved in cholesterol transport; down-regulation of receptor-mediated endocytosis involved in cholesterol transport; downregulation of receptor-mediated endocytosis involved in cholesterol transport
Parent terms: is a negative regulation of intracellular cholesterol transport; is a negative regulation of receptor-mediated endocytosis
Regulates: negatively regulates receptor-mediated endocytosis involved in cholesterol transport
